Disease: muscular dystrophy-dystroglycanopathy type B1
Species: Saccharomyces cerevisiae S288C
Database: Alliance of Genome Resources disease annotations
Description: A congenital muscular dystrophy characterized by muscle weakness, cognitive impairment and brain abnormalities and has material basis in mutation to the POMT1 gene that encodes O-mannosyltransferase.
Identifier: DOID:0050588
Synonyms: CMD due to dystroglycanopathy; congenital muscular dystrophy-dystroglycanopathy with impaired intellectual development, type B1; congenital muscular dystrophy, POMT1-related; MDDGB1; MUSCULAR DYSTROPHY-DYSTROGLYCANOPATHY (CONGENITAL WITH IMPAIRED INTELLECTUAL DEVELOPMENT), TYPE B, 1; muscular dystrophy-dystroglycanopathy (congenital with impaired intellectual impairment), type B, 1
Parent terms: is a autosomal recessive disease; is a muscular dystrophy-dystroglycanopathy type B; is a intellectual disability
Evidence codes: IEA electronic annotation

Associated genes (3):
- MNN14 (Mnn14p): implicated via orthology, IEA based on Fktn (Mmu)
- MNN4 (Mnn4p): implicated via orthology, IEA based on Fktn (Mmu)
- PMT4 (dolichyl-phosphate-mannose-protein mannosyltransferase): implicated via orthology, IEA based on POMT1 (Hsa), Pomt1 (Mmu)
